GO term: peptidyl-serine octanoylation
Species: Homo sapiens
Database: Gene Ontology annotations
Description: The octanoylation of peptidyl-serine to form peptidyl-O3-octanoyl-L-serine, typical of the protein ghrelin.
Identifier: GO:0018191
Parent terms: is a protein octanoylation
Aspect: biological process
Evidence codes: IDA direct assay

Genes annotated directly (1):
- MBOAT4 (membrane bound ghrelin O-acyltransferase MBOAT4): involved in, IDA PMID:18443287; IDA PMID:24045953; IDA PMID:25562443; IDA PMID:28134508
